CHEMBL478834
Homo sapiens, Probes & Drugs

Targets (6):
- SLC6A3 (solute carrier family 6 member 3): cellular pActivity 5.52
- CHRM3 (cholinergic receptor muscarinic 3): biochemical pActivity 6.2
- SLC6A2 (solute carrier family 6 member 2): cellular pActivity 8.1
- CYP2D6 (cytochrome P450 family 2 subfamily D member 6 (gene/pseudogene)): biochemical pActivity 5.92
- KCNH2 (potassium voltage-gated channel subfamily H member 2): biochemical pActivity 5.42
- SLC6A4 (solute carrier family 6 member 4): cellular pActivity 5.96
